# B4GALT3

Organism: Homo sapiens
Source: miEAA, miRTarBase mature

microRNAs (4):
- hsa-miR-125b-5p
- hsa-miR-34a-5p
- hsa-miR-96-5p
- hsa-miR-98-5p
